Organism: Homo sapiens
Source: ChEA3 tissue library, cervix
Content: genes co-expressed with the factor in samples of this tissue

Co-expressed genes (300):
RP5-928E24.4, HTATSF1P1, FKBP9P1, CD3G, SIX3, RP11-820K3.2, MYO3B, NIFKP4, GCM1, RP11-788M5.3, RNF5P1, DNAJB5P1, RP11-638L3.4, BCLAF1P2, HABP2, KRT18P36, CT45A9, OR2A2, ADAM5, MYADML, CT45A8, ZNF683, ATP5MC2P4, RP1-203P18.1, RP11-350G24.2,
GAPDHP68, HMGB3P24, CBX3P9, HMGN1P16, GNRHR2P1, PDILT, FOXJ1, RPS3AP46, IPO8P1, RPSAP6, TRIM67, LRRC4C, ZNF385D, RP11-475E11.9, IRX2, SLC26A4, MTX1LP, KLHDC1, AC091493.1, RPL7AP66, RP11-1021N1.1, USP27X, RP4-569D19.5, CACNA1E, RP11-154D6.2,
CTD-2062F14.2, AC008686.1, ADRB1, ASPRV1, F8A2, SERAC1, RPS2P45, PPIL6, ENPP1, LLNLF-187D8.1, PAK5, RP11-266L9.1, CELF5, RP11-349N19.2, AC083899.1, SLC25A48, GNG3, BTBD7P1, GLDN, USF1, AC005086.2, GRIA4, NUDT4B, NUDT4P2, ZNF284,
TPI1P1, NOVA1, GLRA1, OPRK1, ABC13-48559800H2.1, GDF5, TBR1, KLK7, PSG2, ITPRIPL1, ZNF792, SPATA4, CACNA1D, NEUROD1, ARHGAP44, ABC7-42418200C9.1, AC013470.6, MED15P9, DCLRE1C, ZNF66, MS4A10, ITGAD, DOK2, GPM6B, RP11-325O24.5,
RAB12, UBTFL11, LYPD4, FBXL17, GPR35, KCNMB4, CPEB1, SHANK1, ELAVL3, SYCE1L, RP11-717K11.2, CTD-2521M24.13, ZNF333, HNF1B, CDKL1, KLK2, MIR9-1HG, ATP8A2, CALHM1, AC000367.1, AC002310.17, RND2, AMER3, AC004386.4, SHROOM1,
PPARA, PIGX, RHD, HMGN1P14, NOVA2, DPP6, DPF3, LIN52, ADAMTS18, TCEANC, MS4A4E, ANKRD13D, PMF1-BGLAP, EMCN, AFMID, PAX5, IL1RAPL1, RP11-29H23.5, RNF122, PPIAL4G, CCL26, RND1, GNPTAB, ICA1L, RP11-451G4.2,
RP11-483G21.3, CDH7, KCNT1, FAM124A, SLC22A2, ZNF286B, FAM76A, MIGA1, RP11-362F19.2, ANKS4B, FAM234B, CT55, GPLD1, ZSCAN4, KBTBD7, MEMO1, RP5-994D16.11, KLHL30, PDE11A, STK31, POU2F3, LMO3, C9orf78, SLC35G5, DAW1,
ZSWIM1, MUC17, CTD-2165H16.3, TSPOAP1, BAG4, CELF4, LRRC19, LRRC37A, SHOX, MOGAT3, SARDH, ZNF483, CTD-3105H18.18, SYCP3, AC074141.3, RP1-34L19.1, FAM110D, SLC18A1, CEBPZOS, BROX, CACNA1A, RIPPLY3, ZNF688, SRGAP2B, PRR15L,
RP11-24B13.2, CDH4, FOXB1, GBP1P1, DAPL1, FAM149A, SLITRK4, CNGB1, DNAH2, CNDP1, RIMKLBP1, ZNF570, FGF8, CRPPA, CCNDBP1, ASGR1, SCUBE1, RSPH10B2, POPDC2, SLC41A2, OR8B7P, SLC60A2P1, KB-1980E6.2, COMP, RP11-288C17.1,
BTN3A2, U2AF1L4, RP11-628J14.1, ZNF280B, KLHL34, RP11-354K4.1, DLX6, ZC2HC1C, ZNF514, RP11-345J4.3, CNR2, WBP2NL, SPMIP5, EMX2, SLC36A3, RBFOX3, FOXP2, PCDHGB6, TRPM8, CTC1, SCRG1, RSRC1, ODAD3, SH3GL3, MSX1,
SAMD12, PPM1N, RNASEH1, ZNF578, TNNC1, NTNG2, CCNC, STAG2, FAM27E3, SFI1, HNF4A, TLCD2, RBM43, NEK5, MIXL1, KLHL33, PRCP, CH507-9B2.1, PPIE, STRIP2, BCL10, TRIM72, DOK7, CNKSR2, SLC15A1,
ZBTB20, METTL16, PCNX2, C16orf54, BPNT1, SUMO4, HEPACAM, ICAM2, RP11-484L7.1, CDC42SE1, UNGP1, MDGA2, ADCY9, MAST3, MIX23, VRK3, ZNF285, RBBP5, AICDA, TTLL5, ANK3, MMACHC, AP1M1, NOX4, MOV10L1

Transcription factor: NKX3-1 (NK3 homeobox 1)
